Ubp3-Bre5 deubiquitination complex
Schizosaccharomyces pombe, Gene Ontology annotations

A protein complex that cleaves ubiquitin from specific substrates. In the budding yeast Saccharomyces cerevisiae, this complex consists of Ubp3p and Bre5p.

Identifier: GO:1990861
Synonyms: Ubp3-Bre5 ubiquitin protease complex
Parent terms: is a peptidase complex
Aspect: cellular component
Evidence codes: IBA biological aspect of ancestor

Genes annotated directly (1):
- nxt3 (ubiquitin protease cofactor Nxt3): part of, IBA
